Organism: Homo sapiens
Source: Harmonizome dataset CCLE Cell Line Gene Expression Profiles
Set type: cell line
Association: gene-cell line associations by differential expression of gene across cell lines
Measurement: gene expression by microarray

High expression (325):
MSANTD1 LOC100286922 TRBV25-1 ADCY4 ABI3BP OR2H2 BST1 NOBOX CMKLR1 TEK C11orf87 TMEM235 OR1G1 RCN3 FSCB TOM1 FBN1 RABGAP1 PGBD3 TSGA13 ELN BMP15 ENG KY DMRTB1
SPMIP10 FGF14-IT1 ITGA11 OPCML ERCC6 LOC100507165 CD5L MFAP5 COL15A1 TREML4 ITGBL1 PRELP EFEMP2 IRS4 SCRG1 KRTAP9-9 COX7A1 LTBP2 GPR176 SULF1 PLAC9 CPLANE2 CCL13 FCRLB SPMAP2
SGCD NLRP10 BPESC1 KRTAP4-4 ATP10A ADAMTS2 SPINT3 PEAK1 LACC1 LINC02873 TBC1D19 OR51B6 PRAMEF12 SYNE1 MATN1 LOC100507054 ACAN CDH13 SCFD2 RAB23 LRP1 CCNYL1 MFGE8 NGF CACNB4
TRH COPZ2 HECW2 LOC100128554 MGC34800 ESM1 CFAP157 RABGEF1 D21S2088E LOC100130452 CMKLR2 KRT34 MEDAG HSPB6 GPR68 CPXM2 WDR38 KRTAP1-5 CERCAM CSH2 IGHV4-31 JCAD IGIP OR1A1 GCNT4
NEK7 COL5A3 LOX C3orf80 CLMP NTM CYB5R3 COL6A6 ASPN KRTAP2-2 CYP17A1 SCUBE3 C10orf71 RNH1 XG PGM3 RIMS1 COMP OPTC NDEL1 ADAM29 TMEM200A COL12A1 SERP2 LOC100506319
ZBTB47 RCVRN AANAT CLEC3B SMCO1 RPS6KA2 OR10A5 DCN IL9 NKAPL PTGIS UBQLN3 ARSB PEA15 PRAF2 SLC31A1 FGF7 EFCAB5 ASB15 ADAMTSL1 EBF2 PAPPA2 CEMIP FAM171B ADAM32
LOC100130331 PSAPL1 COL1A2 TNP1 FAP KRT73 XGY2 AWAT1 OR2B2 STAT1 NDST2 SGCG LINC02860 KRTAP1-1 EPG5 FEZF2 LOC154872 CNGA3 LOC284661 SSMEM1 PCOLCE2 ZNF575 ALDH1L2 STX12 BMERB1
ATP6V1G3 OLFM2 POU1F1 PODN SLC35B3 ADAM12 AK1 LOC100506725 RRAGC VSTM4 POSTN GAS6 XYLT1 PDLIM5 LOC100652999 CLIC4 PCDHGC5 EPHA5 CPQ PTX3 HSPB7 UCMA LRRC27 ZNF469 COL16A1
RGS7BP TIMP1 FAM114A1 GREM2 C5AR2 CALHM5 NPY6RP LOC100506929 LOC729506 COL14A1 FMOD SPEM2 BGN CSN2 LOC100505685 ANGPTL1 HAPLN1 RECK LILRA5 WDR87 GPR52 STC2 MAN2A1 DAB2 POM121L9P
TAS2R7 OR51M1 LINC01550 RBP4 KRT33B STGC3 GARIN1B DDAH1 RXFP2 LOC100505851 TMEM232 C1S CXCL12 FGF2 SPOCK1 LINC00029 CALHM2 PHETA2 EMCN CHSY3 DKKL1 PARVA CD248 MOGAT2 PODNL1
LRRC15 PLCD1 IFFO1 SEMA3C LRRC32 NAALADL1 LRRN4CL KCNK2 DNASE1L1 RBMY3AP NPY2R TRIOBP FAM66C CPA1 LOC388942 SLIT3 PHLDB1 OSTM1-AS1 LOC100505474 GLIS2 RNF180 TTLL1 SNX9 SLC14A1 ABCA9
CXXC1P1 CTSK RBM46 ACOT12 SLC39A13 CYP8B1 DOK5 COL1A1 OR7A10 GKN2 RGN OPALIN SERPINA9 GGN DDR2 RRH GPR101 PENK ACVRL1 G6PC1 MKX ARL2BP CSNK1A1P1 LRRC2 NUTM1
C16orf82 CCN3 IL17D MTNR1A HCRTR1 LPAR1 YIF1B IGSF1 SMG7-AS1 PDE1C SIGLEC16 DYNLT2 FNDC1 FN1 PLPP3 FOLR3 LHFPL2 SPATA16 LOC100506207 MMP19 CTNNA3 PHACTR2 VEGFC DDX4 SGCB

Low expression (281):
SPATA12, TTC23L, TARDBP, LOC286190, SNHG20, CCR1, TAS2R5, IL3, SPRR3, CYRIB, TNFRSF13B, ALPI, PATL2, MMP10, KLHDC8A, C20orf96, EFCAB12, PIWIL2, LOC100506497, SOHLH1, PRKAG3, TMEM132A, LBR, APOC3, PYGO2,
MARCHF9, AQP7, MGC2889, RBM38, KIFC2, HK3, HID1, DDX55, TBXAS1, TCOF1, SS18L1, SET, CNOT6, RBMX2, EDC4, NLRP6, HBG2, MAPK8, NDUFB9, RBM33, MDC1, LBX1, PPP6R3, TINAG, HNRNPA3,
LOC100506469, KLB, DUS4L, WDR97, MTMR4, KCP, IMMP1L, IL23A, PEG3-AS1, LOC100507006, LOC100507599, WDR5, RBM12, LTA, MCM3AP-AS1, PELP1, CNBD2, SFPQ, RAVER1, CEP72, INE1, IRGM, PRR7, BAZ2A, TIGD1,
WDR43, TLCD3B, ZC3H11D, RUNDC3A, SNRNP200, YJU2, SELENOI, DDX18, CTXN1, TSLIG3B, BICDL1, HNRNPR, SNHG10, ARHGAP4, IGLV9-49, KLHL25, ABCA7, NTHL1, TET3, KLRG1, SETD1A, ZKSCAN2, FDXACB1, SRSF9, PFDN6,
PRPF38A, SSRP1, DDX51, PTBP1, POU2F1, TUBA3C, LOC100506274, PTGES3, EPS8L3, FLVCR1-DT, LOC100506286, PIK3C2B, ALDH3B2, SPACA7, ERVK13-1, CBX3, HNRNPH1, CIPC, RNF186, HNRNPK, WDR24, PARP1, BDH1, LAS1L, ANGEL1,
BRIX1, HNRNPM, RAB11FIP1, CCSER1, KLHL8, ZNF280C, TMPRSS4, IGLV1-40, MTCP1, GNG8, PAFAH1B3, CCDC137, SLIRP, CEP95, DANCR, CD3G, NASP, RBM12B, TP53AIP1, DSCR8, H4C7, GOLGA2P5, PNN, UNK, BAZ1B,
RUVBL1, KDM1A, ADNP, DDX28, ILF3, KHSRP, TRIM40, MRPS9, ZNF644, YTHDC1, KCNE5, TAF8, ADAMTSL2, CCDC198, PPAT, C9, SPINK4, PAXIP1, SWSAP1, ALKBH4, WFDC10A, TCERG1, ACTR5, CPSF6, EBP,
SF1, PAICS, MSI2, MRPS5, NOX3, PRELID3B, TMEM94, GNMT, NUP160, UBXN1, ARRDC1-AS1, MTF2, HDAC1, HES6, FAM199X, KLF16, ZNF560, MDH1B, CHERP, MMP9, MORN3, MRGBP, ERH, DEPDC5, KIF17,
EFTUD2, EPHB4, ABCB7, DUS1L, MRPL49, HIC2, H1-6, PDP2, SERPINB10, MTFP1, SLC25A45, RLN3, KLRB1, FLAD1, CNOT3, SLC5A6, PPM1G, SSTR2, NDUFB4, RBM10, PPY, MCCC2, CALML4, MAP3K19, CHKA,
SFTA2, TOP1MT, RMND5A, DNA2, NDUFB11, AMBRA1, LINC02912, MIF, TAF4, SEMA3G, CACNG3, PIM3, CASP16P, ARHGAP19-SLIT1, PRKDC, SLC37A4, DDX56, COX6C, PIGA, CSTF3, ANP32A, LOC100506473, RBBP4, FOXJ3, DCAF4L1,
HDGF, TMEM177, ATP6V0A4, PPTC7, SLC19A1, TRIM14, LOC100130100, EIF3B, SNRPA, ITGB7, TEPSIN, RBM15, IL10RA, COA5, CKMT2, MRTFB, DAO, UBD, CDCA7, EXOSC2, AKAP1, LOC200772, MRPL44, SRSF1, KCNA10,
CAPN10, PPAN, MAML1, MAP6D1, SPSB4, NELFA

Gene list: T173
